TG(20:3n6/20:1(11Z)/22:6(4Z,7Z,10Z,13Z,16Z,19Z))
Homo sapiens, Harmonizome dataset HMDB Metabolites of Enzymes

Link: http://www.hmdb.ca/metabolites/HMDB53795
Set type: metabolite
Association: protein-metabolite associations by manual literature curation
Measurement: association by literature curation

Genes (34):
- APOA1 (apolipoprotein A1)
- APOA4 (apolipoprotein A4)
- APOA5 (apolipoprotein A5)
- APOB (apolipoprotein B)
- APOC3 (apolipoprotein C3)
- APOE (apolipoprotein E)
- CD36 (CD36 molecule (CD36 blood group))
- CEL (carboxyl ester lipase)
- CES1 (carboxylesterase 1)
- CETP (cholesteryl ester transfer protein)
- CPT1A (carnitine palmitoyltransferase 1A)
- CPT1B (carnitine palmitoyltransferase 1B)
- CPT2 (carnitine palmitoyltransferase 2)
- DGAT1 (diacylglycerol O-acyltransferase 1)
- DGAT2 (diacylglycerol O-acyltransferase 2)
- LIPA (lipase A, lysosomal acid type)
- LIPC (lipase C, hepatic type)
- LIPE (lipase E, hormone sensitive type)
- LIPF (lipase F, gastric type)
- LIPG (lipase G, endothelial type)
- LPL (lipoprotein lipase)
- MGLL (monoglyceride lipase)
- MOGAT1 (monoacylglycerol O-acyltransferase 1)
- MOGAT2 (monoacylglycerol O-acyltransferase 2)
- MOGAT3 (monoacylglycerol O-acyltransferase 3)
- MTTP (microsomal triglyceride transfer protein)
- P4HB (prolyl 4-hydroxylase subunit beta)
- PLB1 (phospholipase B1)
- PNLIP (pancreatic lipase)
- PNLIPRP1 (pancreatic lipase related protein 1)
- PNLIPRP2 (pancreatic lipase related protein 2 (gene/pseudogene))
- PNPLA3 (patatin like domain 3, 1-acylglycerol-3-phosphate O-acyltransferase)
- PNPLA4 (patatin like domain 4, phospholipase and triacylglycerol lipase)
- SLC27A1 (solute carrier family 27 member 1)
